# ZBTB48

Organism: Homo sapiens
Source: Enrichr library BioPlex 2017
Set type: proteins that physically interact with the named protein or belong to its complex
Resource: http://bioplex.hms.harvard.edu/

Genes (65):
RPL3 GZF1 NOL6 GNL2 RPL5 MRPS34 RBM28 ZSCAN25 MRPS18C RPL32 DHX57 RBM19 MRPS5 DDX54 MRPS7 MRPS9 GTPBP4 TSR1 TPD52 HIRA DDX24 DGCR8 RPL36AL CTCF LTV1
ZNF777 CEBPZ H1-2 RPL26L1 SCAF1 DKC1 TEX10 FTSJ3 ZNF771 SRBD1 PPAN-P2RY11 RPS3A DAP3 RRP7A NSD1 BMS1 MRPS31 MRPS24 MRPS10 MRPS11 MRPS35 PBRM1 PTCD3 MAK16 UTP23
H1-1 MRPS33 RPS3 LRP2 ZNF121 APOBEC3C MRPS2 RPF2 CENPB ZC3HAV1 FBXO11 RPS15 RBM34 NSA2 ZBTB24
